iModulon: SigH iModulon
Species: Mycobacterium tuberculosis H37Rv
Database: iModulonDB, dataset modulome
Regulator: sigH
Function: Sigma Factor involved in heat shock and oxidative stress response
Category: Virulence/Persistence
Overlap with the known regulon: precision 8%, recall 80%
Method: independent component analysis of an RNA expression compendium
Expression variance explained: 1.04%

Member genes:
- Rv1157c: hypothetical protein
- Rv0039c: transmembrane protein
- mtc28 (Rv0040c): hypothetical protein [Function unknown]
- Rv0063: oxidoreductase [Energy production and conversion]
- fbpC (Rv0129c): diacylglycerol acyltransferase/mycolyltransferase Ag85C [Function unknown]
- lprO (Rv0179c): lipoprotein LprO [Function unknown]
- Rv0208c: tRNA (guanine-N(7)-)-methyltransferase [Translation, ribosomal structure and biogenesis]
- Rv0309: hypothetical protein [Function unknown]
- Rv0312: hypothetical protein [Post-translational modification, protein turnover,and chaperones]
- Rv0888: hypothetical protein [Function unknown]
- Rv1075c: hypothetical protein [Amino acid transport and metabolism]
- lipU (Rv1076): lipase LipU [Lipid transport and metabolism]
- Rv1158c: hypothetical protein
- Rv1433: hypothetical protein [Function unknown]
- Rv1435c: hypothetical protein
- ctpD (Rv1469): cobalt/nickel-exporting P-type ATPase [Inorganic ion transport and metabolism]
- ripA (Rv1477): peptidoglycan endopeptidase RipA [Cell wall/membrane/envelope biogenesis]
- Rv1478: peptidoglycan endopeptidase RipB [Cell wall/membrane/envelope biogenesis]
- lipL (Rv1497): esterase LipL [Defense mechanisms]
- Rv1566c: hypothetical protein [Cell wall/membrane/envelope biogenesis]
- lprJ (Rv1690): lipoprotein LprJ [Function unknown]
- mctB (Rv1698): copper transporter MctB [Function unknown]
- Rv1754c: hypothetical protein [Carbohydrate transport and metabolism]
- Rv1772: hypothetical protein [Function unknown]
- Rv1773c: transcriptional regulator [Transcription]
- Rv1987: chitinase [Carbohydrate transport and metabolism]
- Rv2075c: hypothetical protein
- Rv2292c: hypothetical protein [Nucleotide transport and metabolism]
- Rv2293c: hypothetical protein [Nucleotide transport and metabolism]
- Rv2525c: hypothetical protein [Cell wall/membrane/envelope biogenesis]
- Rv2721c: hypothetical protein [Cell wall/membrane/envelope biogenesis]
- xerC (Rv2894c): tyrosine recombinase XerC [Cell cycle control, cell division, chromosome partitioning]
- Rv3209: hypothetical protein
- sapM (Rv3310): acid phosphatase [Cell wall/membrane/envelope biogenesis]
- add (Rv3313c): adenosine deaminase [Nucleotide transport and metabolism]
- metA (Rv3341): homoserine O-acetyltransferase [Amino acid transport and metabolism]
- Rv3342: methyltransferase [Secondary metabolites biosynthesis, transport, and catabolism]
- Rv3352c: oxidoreductase [Energy production and conversion]
- Rv3353c: hypothetical protein [Energy production and conversion]
- Rv3354: hypothetical protein [Function unknown]
- Rv3413c: anti-sigma-D factor RsdA [Function unknown]
- sigD (Rv3414c): ECF RNA polymerase sigma factor SigD [Transcription]
- Rv3675: membrane protein
- Rv3717: hypothetical protein [Cell wall/membrane/envelope biogenesis]
- pirG (Rv3810): cell surface protein
